GO term: sarcoplasmic reticulum membrane
Species: Xenopus tropicalis
Database: Gene Ontology annotations
Description: The lipid bilayer surrounding the sarcoplasmic reticulum.
Identifier: GO:0033017
Parent terms: is a endoplasmic reticulum membrane; is a bounding membrane of organelle; part of sarcoplasmic reticulum
Child terms with annotated genes: junctional sarcoplasmic reticulum membrane (1)
Aspect: cellular component
Evidence codes: IBA biological aspect of ancestor; IEA electronic annotation; ISS sequence or structural similarity

Genes annotated directly (6):
- tmem38b (transmembrane protein 38B): is active in, IBA
- tmem38a (transmembrane protein 38A): located in, ISS; IEA | is active in, IBA
- fkbp1a (FKBP prolyl isomerase 1A): is active in, IBA
- slc30a7 (solute carrier family 30 (zinc transporter), member 7): located in, ISS
- fkbp1b (FKBP prolyl isomerase 1B): is active in, IBA
- klhl41 (kelch like family member 41): located in, IEA | is active in, IBA

Genes annotated directly: located in, IEA (11):
- trdn (triadin)
- reep5 (receptor accessory protein 5)
- pln (phospholamban)
- ryr1 (ryanodine receptor 1 (skeletal))
- casq1 (calsequestrin 1)
- atp2a3 (ATPase sarcoplasmic/endoplasmic reticulum Ca2+ transporting 3)
- atp2a2 (ATPase, Ca++ transporting, cardiac muscle, slow twitch 2)
- srl (sarcalumenin)
- ryr3 (ryanodine receptor 3)
- atp2a1 (ATPase, Ca++ transporting, cardiac muscle, fast twitch 1)
- rtn2 (reticulon 2)
